Disease: Weaver syndrome
Species: Homo sapiens
Database: Alliance of Genome Resources disease annotations
Description: A syndrome that is characterized by prenatal and postnatal overgrowth, accelerated osseous maturation, characteristic craniofacial appearance, and developmental delay and has material basis in heterozygous mutation in the EZH2 gene on chromosome 7q36.
Identifier: DOID:14731
Synonyms: camptodactyly-overgrowth-unusual facies syndrome; EZH2-RELATED DISORDER; Weaver-like syndrome; Weaver-Smith syndrome; Weaver-Williams syndrome; WSS
Parent terms: is a congenital hypothyroidism; is a autosomal dominant disease; is a Congenital Hand Deformities; is a Multiple Abnormalities; is a Craniofacial Abnormalities
Evidence codes: IAGP association of genotype and phenotype; IEA electronic annotation

Associated genes (1):
- EZH2 (enhancer of zeste 2 polycomb repressive complex 2 subunit): implicated, IAGP | implicated via orthology, IEA based on Ezh2 (Mmu)
